Klf4 (Kruppel-like transcription factor 4 (gut)) (part 3 of 8)
Mus musculus, UniBind robust binding sites

Method: ChIP-seq peaks with a well-placed motif match, within 1000 bases of a transcription start site; from most of the collection's experiments

Genes with a site, most supported first, continued:
Slc39a7, Rxrb, Gm20427, Dxo, Whr1, Hspa1l, Hspa1a, Ddx39b, 9130008F23Rik, Cd2ap, ENSMUSG00000117011, Slc25a27, Cyp39a1, F630040K05Rik, Rsph9, Gtpbp2, Srf, Rrp36, Mocs1, Gm20540, Rab12, Lama1, Gm49902, Clip4, Kcng3,
ENSMUSG00000117486, Zeb1, ENSMUSG00000063087, ENSMUSG00000103138, Kif5b, Mir1893, Gm28529, Rab18, Mir1901, Rmc1, Gm50063, Cabyr, ENSMUSG00000086287, Slc25a46, ENSMUSG00000092124, Sap130, Wdr33, Sft2d3, Fam13b, Brd8, Kif20a, Kdm3b, Egr1, Spata24, Gm50318,
Ecscr, Ankhd1, Yipf5, Lars1, Rbm27, Gm4013, Dpysl3, Srfbp1, Lox, Cep120, Ppargc1b, Arhgef37, Pcyox1l, Adrb2, Gm9949, Fbxo38, Spink10, Lman1, Ptpn2, Ctif, Nfatc1, Mbp, 4930445N18Rik, Socs6, Chka,
ENSMUSG00000082848, Top6bl, Ccs, Ccdc87, Slc29a2, Eif1ad, Banf1, Snx32, Znhit2, Gm14965, Prdx5, Kcnk4, Vegfb, Otub1, Plaat5, Tex54, Ganab, ENSMUSG00000086213, Anxa1, C330002G04Rik, Rfx3, D930032P07Rik, Ak3, Sgms1os1, Lcor,
Slc25a28, BC037704, Nolc1, Cuedc2, Taf5, Gsto2, Pdzd8, Fam107b, Echdc3, Hacd1, Dpp7, Traf2, Ubac1, Snhg7os, Olfm1, ENSMUSG00000063611, Slc27a4, Urm1, Zer1, Lrrc8a, ENSMUSG00000100747, Sh3glb2, Nup214, Pomt1, ENSMUSG00000086216,
Ttc16, Ptrh1, Stxbp1, Lmx1b, ENSMUSG00000052951, Mapkap1, Psmd5, Rab14, Zeb2, Gm13565, Scn2a, ENSMUSG00000052371, Ckap5, Mdk, Prdm11, Traf6, Fbxo3, 4931422A03Rik, Eif3m, Emc7, Disp2, Knl1, Dnajc17, Zfyve19, Spint1,
Dll4, Nusap1, Oip5, Golm2, Gm14019, Ctdspl2, Mageb3, Spg11, Dut, Sppl2a, Btbd3, Ralgapa2, Pygb, Ninl, H13, Mcts2, Eif2s2, Map1lc3a, Eif6, Gm16098, Rbl1, Nnat, Zhx3, Pfdn4, Vapb,
Ppp1r3d, Fam217b, Taf4, 4921531C22Rik, Hey1, Zbtb10, Chmp4c, Hltf, Eif5a2, 1700112D23Rik, Gpr160, Phc3, Afg2a, Nudt6, Spry1, Gm42922, Supt20, Selenot, P2ry1, B3galnt1, Serpini1, Pdcd10, ENSMUSG00000074513, Lrba, Nes,
Gpatch4, Iqgap3, Mef2d, 1700113A16Rik, Krtcap2, Adar, Ltap1, Ubap2l, Gm53012, Gatad2b, Aph1a, H2ac21, H2ac20, Gm15444, ENSMUSG00000106431, Txnip, Pex11b, Gm42957, Rnf115, Polr3c, Trim45, Gm43134, Gm29561, Ppm1j, Mov10,
Ahcyl1, S1pr1, Gm9889, Ptbp2, Tlcd4, Cnn3, Gm42929, Pde5a, Larp7, Zgrf1, Ostc, Papss1, Cxxc4, Ddah1, 2410004B18Rik, Rpf1, Lrriq3, Fpgt, Calb1, Ufl1, Map3k7, Casp8ap2, Cnr1, Cfap206, C9orf72,
ENSMUSG00000084828, Aco1, Aqp3, Fancg, Gba2, Rgp1, Zcchc7, Ncbp1, Tstd2, Trim14, Gm16731, Tex10, Msantd3, Rnf20, Slc44a1, Hsdl2, Bspry, Alad, Tle1, Slc24a2, Cdkn2b, Elavl2, Alg6, Raver2, Usp24,
Ssbp3, Scp2, Orc1, Prpf38a, Trabd2b, Ccdc17, Hpdl, Urod, Ipo13, Artn, Ptprf, Ybx1, Ppih, Hivep3, Smap2, ENSMUSG00000087307, Zmym1, Gjb5, Rbbp4, Zbtb8os, Tmem234, Eif3i, Ythdf2, Stx12, Gm13033,
Sfn, Syf2, Id3, 1700037C06Rik, Gm13001, Kif17, Ubr4, Sdhb, Epha2, Fhad1, Nppb, Fbxo44, Fbxo2, Tardbp, Spsb1, Gpr157, Hes2, A430005L14Rik, Atad3a, Atad3aos, Sdf4, Fam133b, Gm43017, Cyp51, Crot,
ENSMUSG00000099209, Gm37153, Armc10, Fbxl13, ENSMUSG00000086769, Smarcd3, Mrpl33, Rbks, Babam2, Fosl2, Uvssa, Gm43851, Sh3bp2, Sh3tc1, Mrfap1, Crmp1, Zfp518b, Dhx15, 9230114K14Rik, Rbpj, Nfxl1, Tec, Chic2, Pdgfra, Clock,
Gm7467, Uso1, Stbd1, Shroom3, Prdm8, ENSMUSG00000087786, Zfp326, ENSMUSG00000099061, Gm29464, Btbd8, Ccdc18, Tmed5, Dr1, Usp30, Gltp, Bicdl1, Gm42853, Fbxo21, ENSMUSG00000088085, Tbx3, Rasal1, Tmem116, Erp29, Vps29, Rad9b,
Gm42651, Chchd2l2, Stx1a, Vps37d, Tbl2, Pom121, Fis1, Cnpy4, Taf6, Trappc14, 6330418K02Rik, Eif3b, Zfp12, Zfp316, BC030343, Rnf6, Mtus2, Sgce, Peg10, Slc25a13, Glcci1, Smim30, 1110019D14Rik, Hilpda, Ube2h,
1700095J07Rik, Cald1, Cnot4, Fmc1, Hipk2, Zyx, Cul1, ENSMUSG00000052241, Pdia4, Repin1, Gm44965, Jazf1, Ccser1, ENSMUSG00000097924, Polr1a, Ptcd3, Mogs, Tex261, Dysf, Pcyox1, Snrnp27, Anxa4, Nfu1, Rab7, ENSMUSG00000108010,
Fgd5, Rbsn, Chl1, Tmem40, Tmcc1, Ret, Zfp248, Dcp1b, Wnk1, Atn1, Gm45234, Kras, Gm15706, Leng9, Cdc42ep5, Zfp583, Napa, Dact3, 9330104G04Rik, Mill2, Dmwd, ENSMUSG00000089636, Rtn2, Tomm40, Lncob1,
Bcam, Gm26600, Kcnn4, Tgfb1, Eid2, Gm44710, Zfp74, ENSMUSG00000063623, Zfp568, Tbcb, Polr2i, Kmt2b, Mir3569, Tshz3, Bcl2l12, Lhb, Sergef, Tmem86a, Gm45474, Fancf, Nipa1, Herc2, Gm34121, Ube3a, Tm2d3,
Fam174b, Aen, Crtc3, ENSMUSG00000109383, Abhd17c, ENSMUSG00000097016, Ctsc, Ccdc83, Arrb1, Mrpl48, Fchsd2, ENSMUSG00000110195, Trim34a, Lmo1, Rpl27a, Bmal1, Rps13, Gm44777, Smg1, 4930583K01Rik, Arhgap17, Sh2b1, Nupr1, Ppp4c, Gm57854,
Taok2, Zfp771, Zfp768, Ctf1, Setd1a, Gm21974, Vkorc1, Kat8, Bag3, Nsmce4a, Plekha1, ENSMUSG00000086108, Zranb1, Gm16201, Paox, Hras, Lrrc56, Phrf1, Slc25a22, Tspan4, Tssc4, Cars1, ENSMUSG00000086828, Tnfrsf22, Arhgef18,
Pex11g, Stxbp2, Cers4, Lamp1, Cln8, Gm45770, Ckap2, Smim19, Slc20a2, Ap3m2, ENSMUSG00000054822, Plpbp, ENSMUSG00000091154, Mtmr7, Asah1, Fat1, ENSMUSG00000110409, Cyp4v3, Ccdc110, Slc25a4, Wdr17, Galnt7, ENSMUSG00000110289, ENSMUSG00000045746, Msmo1,
Zfp963, Slc25a42, Mast3, Gtpbp3, Fcho1, Tmem184c, Adgrl1, Cacna1a, Tnpo2, Wdr83, Wdr83os, Cnep1r1, Adcy7, Herpud1, Ciapin1, Coq9, Gm31518, Gins3, Tk2, Cmtm4, Tmem208, Fbxl9, Nutf2, ENSMUSG00000110586, Tmed6,
ENSMUSG00000090039, Wwox, 1700016A09Rik, Zfpm1, Aprt, Trappc2l, Galns, Acsf3, Gm39271, Spire2, Nup133, Abcb10, Trim67, Sipa1l2, Map10, Irf2bp2, Cep126, Arhgap42, Ccdc82, Zfp558, Zfp426, Zfp266, Olfm2, Icam5, Mir1900,
Gm47079, Pde4a, Epor, Zfp653, Gm16845, Gm49318, Acad8, Thyn1, ENSMUSG00000111468, Ei24, Siae, Spa17, Nlrx1, Gm47204, Arcn1, Pcsk7, Layn, Fdx1, Crabp1, Ireb2, Man2c1, Man2c1os, Nptn, Hexa, Map2k5,
Dennd4a, Ints14, Igdcc3, Pif1, Tcf12, Dop1a, Mrap2, Adamts7, Atr, 1700065D16Rik, Rnf7, Armc8, Wdr82, Abhd14b, Abhd14a, Dcaf1, Slc25a20, Gm23034, Gm37714, ENSMUSG00000103785, Ubp1, Cmtm6, Trak1, Gm47092, Nktr,
ENSMUSG00000097322, Zfp660, Tmem158, Ccr9, Slc6a20a, Gm17200, Wdr13, Mid1ip1, Lamp2, Htatsf1, Fmr1, ENSMUSG00000098736, Plxna3, Amer1, Yipf6, Ogt, Zmat1, Klhl34, Eif1ax, Tmsb4x, Jph1, Gm28785, Ogfrl1, Prim2, 1700001G17Rik,
Bag2, Mgat4a, Mrpl30, Mitd1, Cnot11, Il1r1, Clk1, Ino80d, Ino80dos, Cmklr2, Adam23, Mreg, ENSMUSG00000093843, Igfbp2, Dgkd, Ackr3, Rab17, Vps4b, Rnu4atac, ENSMUSG00000107722, Actr3, Rab3gap1, Plekha6, Mybph, Gm26783,
Ipo9, Nr5a2, Cdc73, Uchl5, Ro60, Gm29170, Dhx9, BC034090, Xpr1, Cop1, 4930523C07Rik, ENSMUSG00000104111, Mrps14, Mir6347, Olfml2b, Ppox, Usp21, Pea15a, ENSMUSG00000088813, ENSMUSG00000103722, Aida, Dusp10, 1700056E22Rik, A130010J15Rik, Lrp11,
Utrn, Aig1, ENSMUSG00000111888, Raet1e, Med23, ENSMUSG00000111970, Arhgap18, Rnf146, Gm30698, Hddc2, Gm26564, Mical1, Mtres1, Cd24a, Crybg1, Atg5, Gopc, Gm47580, Cep85l, Gm47641, Mcm9, Ccdc138, Pald1, Ppa1, Tspan15,
Cabcoco1, Zfp280b, Pcbp3, Slc19a1, Pwp2, Arhgap45, Sbno2, 2310011J03Rik, Mex3d, Zfr2, Apba3, Mrpl54, Fzr1, Chst11, Fhl4, Tmem263, Cradd, Nudt4, Mettl1, Lrp1, ENSMUSG00000087163, Baz2a, Timeless, Cs, Mir8105,
Myl6, Esyt1, Selenom, Ddx56, Purb, Snora9, Snhg15, Hus1, Ppp3r1, Etaa1, ENSMUSG00000086468, Spred2, Ccdc85a, Rps27a, Clhc1, Acyp2, Ccng1, Pwwp2a, Adam19, Rpl9-ps2, Sqstm1, Zfp2, Col23a1, Septin8, P4ha2,
Sparc, Sh3bp5l, Zfp867, Map2k3, Map2k3os, Tvp23b, Arhgef15, 9130213A22Rik, Efnb3, Eif4a1, Bacc1, Pld2, ENSMUSG00000072768, Zfp3, Ncbp3, Tax1bp3, Emc6, Srr, Smg6, 1700016P03Rik, Dph1, Inpp5k, Nxn, Git1, Myo18a,
Fam222b, Mrm1, Vmp1, Ptrh2, Dhx40, Trim37, Gm11491, Gm11496, Ngfr, Gm37179, ENSMUSG00000081249, Kpnb1, Srcin1, Spmap1, Lasp1, Hspb9, Ghdc, Atp6v0a1, Mlx, Coa3, C1ql1, Hexim1, Arhgap27, ENSMUSG00000085733, Dcaf7,
Ern1, Axin2, Cdr2l, Llgl2, Acox1, Ten1, Exoc7, Ubald2, Prpsap1, Gaa, Pcyt2, Fkbp1b, Ttc32, Gm36495, 1700030C10Rik, Iah1, Mboat2, 2900060N12Rik, Rnaseh1, Ralgapa1, ENSMUSG00000046747, ENSMUSG00000092949, Klhl28, Cdkl1, ENSMUSG00000020992,
Actr10, 2210039B01Rik, Zbtb25, AI463170, 9430078K24Rik, ENSMUSG00000097729, Sipa1l1, Abcd4, Nek9, Golga5, Glrx5, Bdkrb2, Papola, Slc25a29, Wdr20, Zmynd11, Ero1b, H4c3, Carmil1, ENSMUSG00000085603, Uqcrfs1, Psmg4, Prpf4b, ENSMUSG00000113170, Rreb1,
Dsp, ENSMUSG00000103789, Eef1e1, Mak, Dek, ENSMUSG00000114681, Gadd45g, Auh, Sfxn1, Txndc15, Pcbd2, Tgfbi, ENSMUSG00000098328, ENSMUSG00000098614, ENSMUSG00000098732, Gm47918, Dapk1, Zfp729a, ENSMUSG00000114923, Adcy2, Srd5a1, Nsun2, Tert, Exoc3, Gpr150,
9330111N05Rik, Gm4211, Lysmd3, Atg10, Zfyve16, Cmya5, Jmy, Aggf1, Gcnt4, Fam169a, Map1b, Cartpt, Ccnb1, AI197445, Ccno, Cspg4b, Pdhb, Slc4a7, Rpl15, Nkiras1, Dnajc9, Ndst2, Vcl, Actr8, Stimate,
Ncoa4, Cdhr1, Gm48933, Dlgap5, Fbxo34, Ap1g2, Gmpr2, Nedd8, Zmym5, 2410022M11Rik, Tdh, Mtmr9, Xkr6, Extl3, Ptk2b, Serp2, Vwa8, Dnajc3, Mbnl2, ENSMUSG00000115835, Ipo5, Ubac2, ENSMUSG00000102112, Fbxo4, Ptger4,
1810049J17Rik, Fbxl7, Ropn1l, Gm49208, Fbxo43, Gm41300, Zfp706, Gm26766, Atad2, Rnf139, Gm49356, Lratd2, Them6, Ly6e, ENSMUSG00000099034, Zfp623, Oplah, Dgat1, Catsperq, Lrrc14, Recql4, Zfp251, Txn2, Gcat, Eif3l,
Cby1, Fam227a, ENSMUSG00000116125, Rpl3, ENSMUSG00000105167, Zc3h7b, Rrp7a, Prr5, Gm20556, Nup50, Atxn10, Ttll8, Trabd, 1810021B22Rik, C230037L18Rik, C1ql4, Dnajc22, Fignl2, Krt80, Zfp597, Tfap4, Ubald1, Glyr1, Ubn1, Grin2a,
Nde1, Clcn2, Tmem41a, Gm30505, St6gal1, Acap2, ENSMUSG00000116617, Apod, Bdh1, Gm15743, Pigx, Cep19, Ubxn7, Fyttd1, Umps, Sec22a, Poglut1, Tmem39a, Zdhhc23, Usf3, Spice1, Rmp64, Plcxd2, Cip2a, Dzip3,
Nxpe3, Dcbld2, ENSMUSG00000086827, Pros1, Ltn1, Tiam1, Hunk, Tfb1m, 1700102H20Rik, Tmem242, Tulp4, Pde10a, Map3k4, 4732491K20Rik, Sod2, Zfp52, Zfp945, Abca17, Eci1, Caskin1, Zfp598, Meiob, Mapk8ip3, Cacna1h, Sox8,
Cerox1, Capn15, 1700022N22Rik, Arhgdig, Bnip1, Mapk14, Brpf3, Gm49864, Trp53cor1, Rab44, Gm50225, ENSMUSG00000097305, Adamts10, Ring1, Mir219a-1, Gm26940, Mir219c, Tap1, Psmb9, Ehmt2, Hspa1b, Lsm2, ENSMUSG00000073415, Cchcr1, Tcf19,
1700071M16Rik, Rcan2, Spats1, Nfkbie, Vegfa, Polh, Xpo5, Lrrc73, Mrpl2, Klc4, Pex6, Cnpy3, Trerf1, Efhb, Mpnd, Ticam1, Kdm4b, Lonp1, Ndufa11, Vmac, Gtf2f1, ENSMUSG00000109739, Rab31, ENSMUSG00000117069, ENSMUSG00000097282,
Ndc80, Mettl4-ps1, Lbh, Pkdcc, Eml4, Zfp36l2, Six2, Pigf, Cript, Mcfd2, Bambi, Jcad, Esco1, Cables1, Ankrd29, Ss18, Ino80c, Galnt1, Fhod3, ENSMUSG00000054745, Lims2, Srp19, Wnt8a, Matr3, Nrg2,
Pura, Hbegf, Tmco6, Dele1, 1700086O06Rik, Tcerg1, Stk32a, Ticam2, Ppic, Rps14, Grpel2, 1500015A07Rik, Gm50119, Impa2, Cidea, B430212C06Rik, Mc5r, Smad4, Haus1, Pstpip2, Cpt1a, Tesmin, Ndufv1, ENSMUSG00000097233, Clcf1,
ENSMUSG00000117873, Mir6985, 2010003K11Rik, Rbm14, Gm21992, Cd248, Map3k11, Kcnk7, Trmt112, ENSMUSG00000118280, Sdhaf2, Cpsf7, Tmem132a, Rfk, Smarca2, Pum3, Slc1a1, Plpp6, Spata6l, Plgrkt, Ric1, A930007I19Rik, Kif20b, Fgfbp3, Sorbs1,
Pgam1, Hoga1, Slf2, Mrpl43, Twnk, Adrb1, Sfxn4, Grk5, Phyh, Taf3, ENSMUSG00000103570, Atp5f1c, Kin, Rsu1, Gm13270, Stam, Stamos, Mllt10, ENSMUSG00000098575, Edf1, Gpsm1, Dnlz, Snapc4, Egfl7, Gm20532,
Col5a1, ENSMUSG00000085766, ENSMUSG00000078061, Ntng2, Dolpp1, Ptges2, Fpgs, Pbx3, Stom, ENSMUSG00000083722, Gm44144, Arpc5l, Arl5a, A430018G15Rik, Stam2, Psmd14, Kcnh7, Lrp2, Ssb, Map3k20, Hnrnpa3, Gm24574, Dusp19, Zc3h15, Itgav,
Ube2l6, Slc43a1, Pacsin3, ENSMUSG00000087018, Phf21a, Cry2, Tspan18, Cat, Arl14ep, Platr8, Spred1, Bmf, Ccdc9b, Rhov, Oip5os1, Mapkbp1, Haus2, Lrrc57, Stard9, Bloc1s6, Bloc1s6os, Sema6d, Gabpb1, ENSMUSG00000098024, Bcl2l11,
Zc3h8, AI847159, Hspa12b, ENSMUSG00000087405, Cenpb, Prnp, Prn, Mkks, Slx4ip, Gm56450, Ndufaf5, Esf1, Rrbp1, Naa20, 6820408C15Rik, Zcchc3, Bcl2l1, Snta1, Actl10, Chmp4b, Dynlrb1, Uqcc1, Ergic3, 6430550D23Rik, Spag4,
Nfs1, Romo1, Rbm39, Tgm2, Chd6, Gm45447, Mybl2, ENSMUSG00000096635, B4galt5, Nfatc2, Mims2, Ogfr, Pag1, Pde7a, Sec62, ENSMUSG00000097786, Ndufb5, Mrpl47, Usp13, Schip1, Pdgfc, Ubqln4, Lamtor2, Arhgef2, ENSMUSG00000093390,
Mtx1, ENSMUSG00000086389, Adam15, Zbtb7b, 4632404H12Rik, Tars2, Sf3b4, ENSMUSG00000097204, Sec22b, Gm15999, Tent5c, ENSMUSG00000053957, Slc22a15, Lrig2, ENSMUSG00000105659, Csf1, Sort1, Gm12523, Wdr47, Snx7, Rwdd3, Slc44a3, A530020G20Rik, Gm43569, Snora24,
ENSMUSG00000104960, Tet2, Gm42567, Cenpe, Dnajb14, Bmpr1b, Znhit6, Ctbs, ENSMUSG00000105407, Pigk, Wls, Bpnt2, Fam110b, Tox, Ints8, Virma, Otud6b, Tmem64, Wwp1, Ndufb6, Fam219a, Dnai1, Vcp, ENSMUSG00000096974, Polr1e,
Tomm5, Col15a1, ENSMUSG00000087500, Tmeff1, Susd1, Slc31a2, Wdr31, Pole3, 4933430I17Rik, Rgs3, Psip1, Ccdc171, Bnc2, Cdkn2a, Mysm1, ENSMUSG00000086251, Gm12708, L1td1, Txndc12, Faah, Lrrc41, ENSMUSG00000028700, C530005A16Rik, Mutyh, Toe1,
Rnf220, Scmh1, Ctps1, Kcnq4, Rims3, Heyl, Pou3f1, ENSMUSG00000098760, Rspo1, Gm32371, Lsm10, Ago4, Gm12999, Eya3, Zfp593, Lypla2, Hnrnpr, Ece1, Camk2n1, Spen, Efhd2, Gm29367, Miip, Fv1, Plod1,
Pik3cd, Tmem201, Park7, Gpr153, Pank4, Mib2, Tmem240, 1500002C15Rik, Acap3, Pusl1, C1qtnf12, Cdk14, Sri, Tmem243, Cacna2d1, Ptpn12, Orc5, 6030443J06Rik, Tomm7, Cnpy1, Slc35f6, Mir5625, Cad, Eif2b4, Snx17,
Gm10463, Fam53a, ENSMUSG00000097271, Fgfr3, Nicol1, Gm43791, Acox3, Fbxl5, Gm43182, Sel1l3, Stim2, ENSMUSG00000097640, Gm43769, Gm42803, Exoc1, Ankrd17, Gm9958, Thap6, Rchy1, G3bp2, Cnot6l, Fras1, Tmem150c, Nkx6-1, Lrrc8d,
Plcxd1, Chfr, Ep400, Gm15559, Cit, B230112J18Rik, Suds3, Trafd1, Gm42020, P2rx7, Rnf34, Cfap251, Ogfod2, ENSMUSG00000085433, Pitpnm2, Sbno1, ENSMUSG00000099144, Rflna, Fzd10os, Mir7228, ENSMUSG00000072573, Abhd11os, Lrwd1, Alkbh4, Sh2b2,
Ap1s1, Serpine1, Mospd3, ENSMUSG00000105408, Lrch4, Mblac1, ENSMUSG00000086873, Lfng, Gm43703, Amz1, Wipi2, Kdelr2, Gm20635, Nptx2, Cdk8, Gm15721, Gm43921, Cav1, Lsm8, ENSMUSG00000106874, Fam3c, Wasl, Ccdc136, ENSMUSG00000092956, Zc3hc1,
Mkln1, Mkln1os, Agbl3, Wdr91, Tbxas1, Ephb6, Tcaf1, Zfp212, Ppm1k, Pyurf, Herc3, St3gal5, Mat2a, Particl, Spr, Sfxn5, Rab11fip5, Gm44207, Plxna1, ENSMUSG00000097462, Hrh1, Zfand4, Gm44103, Csgalnact2, Wnt5b,
Il17ra, Gm44148, Rimklb, Pex5, P3h3, Mrpl51, Ncapd2, ENSMUSG00000030337, ENSMUSG00000101191, Tspan9, Gabarapl1, ENSMUSG00000097675, Atf7ip, Gm44140, Eps8, Cmas, Etnk1, Rdh13, Ppp1r12c, Kmt5c, Tmem238, Zfp787, Gm45841, Clcn4, Mir5620,
Zfp606, Zfp324, Selenow, ENSMUSG00000109984, Strn4, Fkrp, Ccdc61, Mypop, Mir3100, Fbxo46, Klc3, Smg9, 4732471J01Rik, Lipe, Rab4b, Zfp60, Zfp14, Wtip, Gm12758, ENSMUSG00000086526, Kctd15, Dpy19l3, Uri1, 1600014C10Rik, Zfp619,
Zfp819, Akt1s1, ENSMUSG00000109198, Ap2a1, Ppfia3, Mtag2, Snrnp70, Ntf5, Gm45564, Asb7, Lins1, Mef2a, Synm, Gm45102, Fam169b, Slco3a1, Det1, ENSMUSG00000108791, Idh2, Man2a2, Rps17, Cpeb1, Tmem126b, Acer3, Pold3,
Trim68, Syt9, Tmem9b, 4930431P19Rik, Adm, Zbed5-ps, Parva, Btbd10, Psma1, Plekha7, Coq7, Gde1, Polr3e, Plk1, ENSMUSG00000086942, Tnrc6a, Aldoa, Mylpf, Prr14, Zfp668, Pstk, Ppp2r2d, Mapk1ip1, Sct, Taldo1,
Ap2a2, Ctsd, Igf2, Phlda2, Mrgpre, Arglu1, Mir7654, ENSMUSG00000096957, Arhgef7, ENSMUSG00000109582, Nek3, Vps36, Vdac3, Polb, Ido1, Adam9, Tm2d2, Tacc1, Rbpms, Tnks, ENSMUSG00000054247, Pcm1, Zfp42, Acsl1, Irf2,
Gm16675, Hmgb2, Klhl2, Naf1, Zfp866, Lpar2, Fkbp8, Ssbp4, Mpv17l2, Pkn1, Adgre5, Asf1b, Gm10644, Gm26887, Cyld, Gnao1, Gm30606, ENSMUSG00000093005, Cpne2, Psme3ip1, Rspry1, Cnot1, 4930513N10Rik, Got2, Elmo3,
ENSMUSG00000104168, Gfod2, Cmtr2, Cmc2, Cenpn, Hsbp1, Foxf1, ENSMUSG00000098560, Zcchc14, ENSMUSG00000097812, Zc3h18, 2310022B05Rik, Tomm20, Kbtbd3, Aasdhppt, Msantd4, Yap1, Gm45494, Maml2, Sesn3, Endod1, Amotl1, Slc36a4, ENSMUSG00000097439, Tmed1,
Yipf2, Timm29, Prkcsh, Odad3, H2ax, ENSMUSG00000105072, Gm48853, Scn4b, Fxyd6, Acat1, Cul5, Cib2, Snupn, Ppcdc, Rpp25, Ulk3, Sema7a, Neo1, Gramd2a, Skor1, Smad3, Plekho2, Fbxl22, Rab8b, Rora,
Rfx7, 4930509E16Rik, Tmod2, Sh3bgrl2, Snap91, Tmed3, ENSMUSG00000056418, Spsb4, ENSMUSG00000101365, Nmnat3, Gm37113, Nudt16, Gm28959, Parp3, Rrp9, Manf, ENSMUSG00000090207, Cish, Gm17040, Hyal3, Naa80, Apeh, Celsr3, Shisa5, ENSMUSG00000089082,
Mlh1, Epm2aip1, Pdcd6ip, Myd88, Gorasp1, Ttc21a, Lztfl1, Pqbp1, Timm17b, Jade3, Timp1, Dock11, Pgrmc1, Bcorl1, Elf4, Gpc4, Zfp449, ENSMUSG00000015290, Zfx, Eda, Ercc6l, Ftx, Armcx1, Ripply1, Prps1,
Tsc22d3, Hsd17b10, Ribc1, Smc1a, Sat1, Bclaf3, Sh3kbp1, Mrpl15, Cops5, Fam135a, Gm37580, Ptp4a1, Arhgef4, Gm37146, Uggt1, Tgfbrap1, Uxs1, Wdr75, Akap19, Gm20257, Nrp2, Tmbim1, Rnf25, Stk36, Wnt6,
Cdk5r2, Tuba4a, Mir6352, Acsl3, Utp14b, Pid1, Itm2c, Dis3l2, Gigyf2, Inpp5d, Sh3bp4, Ube2f, Erfe, Twist2, Ndufa10, Sned1, Mterf4, Gm28535, Pask, Ppp1r7, Gm8321, Cfap221, Insig2, Gm37174, Mcm6,
Ikbke, Gm37954, Rab29, Lhx9, Smg7, Npl, Gm29282, ENSMUSG00000101905, ENSMUSG00000049881, Rasal2, Prdx6, Scyl3, Nme7, Blzf1, Gpa33, Hsd17b7, 3110045C21Rik, Dusp12, Gm26620, Pfdn2, Nit1, Kif26b, Lbr, Rrp15, ENSMUSG00000097784,
Vash2, Ppp2r5a, Gm15867, Gm38036, Mtrf1l, Gm26674, Ect2l, Nhsl1, Map3k5, Map7, Echdc1, ENSMUSG00000110830, Nkain2, Dse, Slc16a10, Cdc40, Armc2, 1700016J18Rik, F930017D23Rik, Qrsl1, Rtn4ip1, ENSMUSG00000075162, Prdm1, Gcc2, Sh3rf3,
ENSMUSG00000055958, Sgpl1, Fam241b, Ddx50, Tet1, Ctnna3, Ado, Zwint, Adora2a, Mif, Gm867, Lss, Cfap410, Icosl, Mier2, Gpx4, Stk11, Ap3d1, Oaz1, Nfic, Tle5, Ric8b, Slc25a3, ENSMUSG00000112082, Kcnmb4os2,
Tsfm, Zbtb39, Naca, Atp5f1b, Snord59a, ENSMUSG00000111947, Rnf41, Sf3a1, Ccdc157, Pold2, Ogdh, Ikzf1, ENSMUSG00000085652, ENSMUSG00000085091, C1d, ENSMUSG00000085665, Psme4, Fbxw11, Ranbp17, Mat2b, Ublcp1, Cnot6, Rnf130, Gm26542, Adamts2,
Gm12204, Slc22a21, Slc22a4, Tnip1, Atox1, Galnt10, Trim17, H2ac25, H2bc26, Zkscan17, Mprip, Gid4, Atpaf2, Alkbh5, Akap10, Snord49b, Snord49a, 2410006H16Rik, Hs3st3b1, Elac2, Tmem107, Vamp2, Kcnab3os, Kdm6bos, Atp1b2,
Tnk1, Ctdnep1, Slc25a11, Rnf167, Mybbp1a, Atp2a3, Camkk1, 4732414G09Rik, Tmem97, Nlk, Wsb1, Nf1, 5730455P16Rik, Slfn5, Bcas3, Vezf1, Akap1, Luc7l3, Rsad1, ENSMUSG00000089404, ENSMUSG00000084856, ENSMUSG00000078706, Copz2, Mir152, Prr15l,
Sp2, Tbkbp1, B230217C12Rik, Stard3, 1700003D09Rik, Igfbp4, Smarce1, Odad4, Stat3, Hrob, 1810010H24Rik, Psmd12, Helz, Prkca, Amz2, Trim65, ENSMUSG00000054418, C1qtnf1, ENSMUSG00000085548, Tepsin, Ndufaf8, Slc25a10, ENSMUSG00000086929, Pycr1, Foxk2,
Wdr45b, Gm40271, Lratd1, Nol10, ENSMUSG00000114024, ENSMUSG00000069755, 3110053B16Rik, Sh3yl1, Acp1, Ccdc71l, Ankmy2, Foxg1, Sptssa, Sos2, Timm9, 2700049A03Rik, Dact1, Prkch, Sgpp1, Zbtb1, Sptb, Map3k9, ENSMUSG00000113303, Entpd5, Bbof1,
Cipc, Kcnk10, Tdp1, Ppp4r3a, D130020L05Rik, Tc2n, Ubr7, Otub2, Ifi27, Ppp4r4, ENSMUSG00000088789, Tunar, Ak7, Hhipl1, Yy1, Gm34220, Dio3, Mir1247, Dio3os, Akt1, ENSMUSG00000103898, Net1, Dip2c, Zfp322a, Abt1,
Gmnn, Slc35b3, ENSMUSG00000096932, Gm33195, Id4, Ptpdc1, Fam120a, Wnk2, Cks2, Sptlc1, Gprin1, Unc5a, Fgfr4, B230219D22Rik, Pitx1, Macroh2a1, Neurog1, Mir3074-1, Slc35d2, Cdk20, ENSMUSG00000113696, Sdha, Ccdc127, Tmem167, Xrcc4,
Zcchc9, Msh3, Dhfr, Homer1, Lhfpl2, Scamp1, Btf3, Gm9828, Slc38a9, Gm47850, Gpx8, Itga2, Paip1, Cfap20dc, 4930455B14Rik, Ptprg, Cadps, Gm48781, Gng2, Mrps16, Ap3m1, Comtd1, Dlg5, Erc2, Uqcc5,
Dph3, Oxnad1, Gm17110, Gm49124, Cdkn3, Gch1, Pip4p1, Ndrg2, ENSMUSG00000096030, Rnf212b, Dcaf11, ENSMUSG00000053588, Rnf31, Psme2, Ripk3, Eef1akmt1, 1700039M10Rik, Pinx1, Pnma2, Cdca2, Rhobtb2, Gm49417, Piwil2, ENSMUSG00000077577, Hr,
Fhip2b, Med4, Cog3, Akap11, Kbtbd6, Tbc1d4, Tgds, Tmtc4, Gdnf, Npr3, Sub1, Ank, Sdc2, Cpq, Mtdh, Oxr1, Ebag9, Sybu, Gm48926, Sntb1, Fbxo32, Gm15943, Fam91a1, Gm37947, ENSMUSG00000098308,
Gpr20, Ly6h, Naprt, Cyc1, Mroh1, Scx, Scrt1, C030006K11Rik, Gm35933, Ankrd54, Apobec3, Pdgfb, Syngr1, Mrtfa, 4930483J18Rik, Slc25a17, Polr3h, Gm20324, Serhl, Cyb5r3, Gm49463, Ttll1, Ttll12, Phf21b, Tbc1d22a,
Mov10l1, Cpt1b, Mapk8ip2, Cpne8, Hdac7, Gm49442, Bcdin3d, Gm5475, Tamalin, A330009N23Rik, Krt18, Gtsf1, Pde1b, Trap1, Nudt16l1, Gm16861, Rogdi, ENSMUSG00000076258, Parn, Dnm1l, Gsc2, Alg3, Eef1akmt4, Eef1ece2, Cldn1,
Pigz, Gm49731, Iqcg, Rpl35a, Kalrn, Gtpbp8, Abhd10, Tmem45a, Gm15839, Filip1l, Cmss1, Col8a1, Nsun3, Chmp2b, Rbm11, Mis18a, Hlcs, Ripk4, Zdhhc14, Dynlt1b, ENSMUSG00000116644, Dact2, Gm34510, Gm5091, Fam120b,
Pdcd2, 9330136K24Rik, Zfp946, Atp6v0c, Rnps1, Tsc2, Nthl1, Rps2, Snora64, Snora78, ENSMUSG00000090101, Hs3st6, Spsb3, Nubp2, Gng13, Ciao3, Fbxl16, Rhot2, Uqcc2, Rps10, ENSMUSG00000087387, Gm49804, Bltp3a, Fance, Lhfpl5,
Glp1r, Slc37a1, ENSMUSG00000118295, Pde9a, Zfp871, ENSMUSG00000091968, Kifc1, B3galt4, H2-DMa, Nelfe, Skic2, Ly6g6c, Trim26, Zfp57, Gabbr1, Cdc5l, B230354K17Rik, Abcc10, Nfya, Oard1, Khsrp, Fbxl17, ENSMUSG00000073374, Gm41609, Myl12a,
Smchd1, Birc6, Ltbp1, Eif2ak2, Rmdn2, Hnrnpll, ENSMUSG00000117393, Calm2, Msh2, Riok3, Taf4b, Kctd1, Dsg2, Bin1, ENSMUSG00000097413, Gypc, Sil1, Gm50149, ENSMUSG00000100320, Psd2, Cystm1, Wdr55, Spry4, ENSMUSG00000118257, Dmxl1,
ENSMUSG00000086600, Marchf3, Chsy3, Rab27b, Ier3ip1, ENSMUSG00000117732, Pard6g, Gm10524, Tmx3, Lrp5, 1810055G02Rik, Gm36608, ENSMUSG00000024869, Nudt8, 4833408A19Rik, Pitpnm1, Fam89b, Cdc42bpg, Dnajc4, Spindoc, Tmem179b, Bscl2, Ints5, Mta2, Syt7,
Osbp, ENSMUSG00000117699, Smc5, Ptar1, Kank1, Insl6, Cd274, Hhex, Gm38345, Myof, Aldh18a1, Ccnj, Tm9sf3, Zdhhc16, Exosc1, Marveld1, Scd2, 1700039E22Rik, Kazald1, Fbxw4, Gbf1, Slc68a1, Actr1a, Pcgf6, Acsl5,
Tdrd1, Afap1l2, Shtn1, Sephs1, Sfmbt2, Rbm17, Ankrd16, Enkur, Thnsl1, Spopl, Man1b1, Npdc1, ENSMUSG00000086779, Gm13563, Surf6, Tsc1, Cercam, Dync2i2, Prrc2b, Dpm2, ENSMUSG00000085397, Ralgps1, Rc3h2, Zbtb26, Zeb2os,
Acvr2a, Tanc1, Gca, Cers6, Klhl23, Tlk1, Chn1, Mtx2, Osbpl6, Plekha3, Zfp385b, Med19, Tmx2, Gm28635, Clp1, Rtn4rl2, Gm13889, ENSMUSG00000077236, Bdnf, Gchfr, Ehd4, B2m, Fbn1, Polr1b, Spef1,
Cdc25b, Prokr2, Mcm8, Trmt6, Polr3f, Dzank1, Napb, ENSMUSG00000093306, Bpifb5, Ggt7, Acss2, Edem2, Rab5if, 5430405H02Rik, Ndrg3, L3mbtl1, Ttpal, Tomm34, Dbndd2, Gm11468, Slc9a8, Cebpb, Pard6b, Npepl1, Ctsz,
Phactr3, Lama5, Slco4a1, Ythdf1, Gmeb2, Pkia, Il7, Ca2, ENSMUSG00000048106, Gyg1, Rpl22l1, ENSMUSG00000103827, Lrrc31, Acad9, Jade1, 2610316D01Rik, Pabpc4l, Gm30074, Spart, Serp1, Eif2a, Mbnl1, Rsrc1, Golim4, Fstl5,
Tmem131l, Mir7011, Khdc4, Gm43714, Rit1, Efna1, ENSMUSG00000097004, Efna4, Ube2q1, Il6ra, Gm42809, Hax1, Gm19710, Ints3, S100a4, Gm15264, Zfp687, Pip5k1a, Sema6c, Mcl1, Prpf3, Gm26594, Fmo5, Tbx15, Mab21l3,
Tspan2, Tspan2os, Wnt2b, Dennd2d, Slc35a3, Mir137, ENSMUSG00000093000, ENSMUSG00000097311, ENSMUSG00000104178, Gm42928, ENSMUSG00000057359, Mir760, ENSMUSG00000105057, Gm43568, Prss12, ENSMUSG00000105784, Ap1ar, Gm43653, Ppa2, Slc9b2, Cisd2, Trmt10a, Mttp, Dnajb4, Ankrd13c,
Srsf11, Tmem68, Tgs1, Nsmaf, Ggh, Faxc, Mms22l, Manea, Bach2, Rragd, Tzmp1, Topors, Aptx, Sigmar1, Galt, Il11ra1, Ccl27a, Ccdc107, Rmrp, Fam221b, Tmem8b, Gne, Coro2a, Erp44, Invs,
Mir32, Epb41l4b, Pakap, Ptgr1, Inip, C630043F03Rik, Dmac1, Cntln, Sh3gl2, Acer2, Hacd4, Pgm1, Gm12797, Slc35d1, Dhcr24, Acot11, Zyg11a, Gpx7, Efcab14, Uqcrh, Nasp, Ptch2, Eri3, Cdc20, Cited4,
Zmpste24, Rhbdl2, Col8a2, Adprs, Psmb2, AU040320, Ncdn, Gja4, Phc2, Azin2, Marcksl1, Sdc3, Tmem200b, Gm50475, Gmeb1, Tent5b, Gpn2, Cnksr1, Srsf10, Ephb2, ENSMUSG00000086159, Dnajc16, Vps13d, 2510039O18Rik, Srm,
Casz1, Gm15969, Kif1b, Kcnab2, Tmem52, Cdk11b, Gm16023, Vwa1, Aurkaip1, Akap9, Gnai1, Psmc2, Dnajc2, Galnt11, Il6, ENSMUSG00000101678, Gtf3c2, Prr14l, Letm1, Sorcs2, Grpel1, 2210406O10Rik, Stx18, Nsg1, C030018K13Rik,
Dcun1d4, Kit, Mob1b, Btc, Scarb2, ENSMUSG00000045238, 5430416N02Rik, ENSMUSG00000098711, ENSMUSG00000098793, Gm42690, Lin54, Hpse, Abraxas1, Gm43514, Wdfy3, ENSMUSG00000106492, Nudt9, Gm43545, ENSMUSG00000105826, Dipk1a, Gm9850, Idua, P2rx2, Mn1, ENSMUSG00000104538,
ENSMUSG00000099010, Ficd, Ssh1, Foxn4, Mmab, Mvk, Trpv4, Srsf9, Prkab1, Gm42545, Tesc, Med13l, Rbm19, Anapc7, Ift81, Psmd9, Hip1r, Abcb9, Cdk2ap1, Gtf2h3, Eif2b1, Fzd10, Mmp17, Auts2, Wbscr25,
Rasa4, Mir8116, Pcolce, 6330403L08Rik, Slc29a4, ENSMUSG00000097287, Eif2ak1, Aimp2, ENSMUSG00000079109, Pdap1, Bud31, Flt1, Brca2, N4bp2l2, Pon3, Pdk4, Ica1, Ptprz1, Arf5, Atp6v1f, Kcp, ENSMUSG00000097137, Cep41, Akr1b8, Zc3hav1l,
Ubn2, Adck2, Zfp956, Hoxa4, Hoxa5, Hibadh, Nod1, Gprin3, Tcf7l1, Loxl3, Dok1, Pcgf1, Copg1, Rpn1, ENSMUSG00000107561, Ruvbl1, Prickle2, Gm44107, Thumpd3, Gm43868, Atp2b2, Tamm41, ENSMUSG00000092625, Zfp637, Nanog,
Foxj2, Gm26826, Phb2, Emg1, Ptpn6, Tspan11, Plbd1, ENSMUSG00000100707, Etfrf1, Dnai7, Lmntd1, Med21, Bmal2, Gm36371, Zscan18, Zfp446, Ppp5c, Hif3a, Tmem145, Fbl, ENSMUSG00000109015, Selenov, Lrfn1, Spint2, Catsperg2
